Endothelial cell, Fetal kidney
Mus musculus, CellMarker 2.0

Cell Ontology: CL:0000115
Papers: Single-cell transcriptomics reveals gene expression dynamics of human fetal kidney development. PLoS biology 2019 (PMID 30789893)
Tissue: Fetal kidney
Condition: normal

Marker genes (5):
- Cdh5 (cadherin 5): experiment (PMID 30789893)
- Flt1 (FMS-like tyrosine kinase 1): experiment (PMID 30789893)
- Kdr (kinase insert domain protein receptor): experiment (PMID 30789893)
- Pecam1 (platelet/endothelial cell adhesion molecule 1): experiment (PMID 30789893)
- Tek (TEK receptor tyrosine kinase): experiment (PMID 30789893)
